Relations of Homo sapiens SEMA4G in curated interaction databases, through Pathway Commons

SEMA4G interacts with ARL13B (IntAct/BioGRID) [PMID 32296183]; ASIC4 (BioGRID) [PMID 33961781]; ATN1 (IntAct) [PMID 32814053]; ATXN1 (IntAct/BioGRID) [PMID 23275563]; BTNL2 (BioGRID) [PMID 33961781]; C1orf54 (BioGRID) [PMID 33961781]; CAMK2B (IntAct/BioGRID) [PMID 25416956]; CASP6 (IntAct) [PMID 32814053]; CBLN4 (BioGRID) [PMID 33961781]; CCT5 (IntAct) [PMID 32814053]; CD81 (IntAct) [PMID 32900848]; CDHR4 (BioGRID) [PMID 33961781]; COQ8A (IntAct) [PMID 32814053]; CREB3L1 (IntAct/BioGRID) [PMID 32296183]; CRYAA (IntAct) [PMID 32814053]; CST11 (BioGRID) [PMID 33961781]; CYCS (IntAct) [PMID 32814053]; DEGS1 (IntAct/BioGRID) [PMID 32296183]; DNAJB9 (BioGRID) [PMID 33961781]; DNASE1L1 (BioGRID) [PMID 33961781]; EPHA7 (BioGRID) [PMID 33961781]; EVA1C (BioGRID) [PMID 33961781]; FBXO2 (BioGRID) [PMID 33961781]; FGFR3 (IntAct) [PMID 32814053]; FIBIN (BioGRID) [PMID 33961781].
SEMA4G interacts with GGH (BioGRID) [PMID 33961781]; GOPC (IntAct/BioGRID) [PMID 25416956]; GRIN2C (IntAct) [PMID 32814053]; GRN (IntAct) [PMID 32814053]; GSN (IntAct) [PMID 32814053]; HLA-DRA (BioGRID) [PMID 33961781]; HLA-G (BioGRID) [PMID 33961781]; HMOX2 (IntAct) [PMID 32814053]; HSPB1 (IntAct) [PMID 32814053]; IGLL5 (BioGRID) [PMID 33961781]; IL5RA (BioGRID) [PMID 33961781]; KIF1B (IntAct) [PMID 32814053]; KLK3 (BioGRID) [PMID 33961781]; KLK6 (IntAct) [PMID 32814053]; LAMP2 (IntAct) [PMID 32814053]; LCN6 (BioGRID) [PMID 33961781]; LIG4 (BioGRID) [PMID 22990118]; LY86 (BioGRID) [PMID 33961781]; PAK1 (IntAct) [PMID 32814053]; PCDHB3 (BioGRID) [PMID 33961781]; PDGFRA (BioGRID) [PMID 33961781]; PEX1 (IntAct) [PMID 32814053]; PRG2 (BioGRID) [PMID 33961781]; PRKN (BioGRID) [PMID 35256949]; PRPF40A (IntAct) [PMID 32814053].
SEMA4G interacts with PRPS1 (IntAct) [PMID 32814053]; PTCH1 (BioGRID) [PMID 33961781]; RAN (IntAct) [PMID 32814053]; RBPMS (IntAct/BioGRID) [PMID 25416956, 27107012]; RNF11 (IntAct) [PMID 32814053]; SCGB1D1 (IntAct/BioGRID) [PMID 28514442, 33961781]; SDF2L1 (BioGRID) [PMID 33961781]; SFTPC (BioGRID) [PMID 33961781]; SHARPIN (IntAct/BioGRID) [PMID 30561431]; SLURP1 (BioGRID) [PMID 33961781]; TMEM106A (BioGRID) [PMID 33961781]; TMX1 (BioGRID) [PMID 33961781]; TNFRSF10D (IntAct/BioGRID) [PMID 32296183]; TNIP1 (IntAct/BioGRID) [PMID 30561431]; TRGV3 (BioGRID) [PMID 33961781]; TRIP13 (IntAct/BioGRID) [PMID 16189514, 25416956]; UBQLN1 (IntAct) [PMID 32814053]; WFS1 (IntAct) [PMID 32814053]; ZDHHC12 (BioGRID) [PMID 33961781]; ZDHHC17 (IntAct/BioGRID) [PMID 24705354].